Phenotype: haploinsufficient (part 1 of 12)
Species: Saccharomyces cerevisiae S288C
Database: Saccharomyces Genome Database phenotype annotations
Description: The heterozygous diploid displays a decreased growth rate relative to a diploid that is homozygous wild type at that locus.
Identifier: APO:0000152
Parent terms: is a fitness
Child terms with annotated genes: haploinsufficient (NVP-BHS345) (21)
Aspect: observable

Genes whose perturbation gives this phenotype (2520):
- CUL3: null, heterozygous diploid, competitive growth, turbidostat growth in FPM medium, Relative growth score: -0.0018 PMID:22244311
- MIA40: null, heterozygous diploid, systematic mutation set PMID:29768403
- RNT1: null, heterozygous diploid, competitive growth, turbidostat growth in FPM medium, Relative growth score: -0.0071 PMID:22244311
- JIP4: null, heterozygous diploid, competitive growth, turbidostat growth in FPM medium, Relative growth score: -0.003 PMID:22244311
- MYG1: null, heterozygous diploid, competitive growth, turbidostat growth in FPM medium, Relative growth score: -0.0046 PMID:22244311
- YJR128W: null, heterozygous diploid, competitive growth, turbidostat growth in FPM medium, Relative growth score: -0.0032 PMID:22244311
- RKM4 (ribosomal lysine N-methyltransferase): null, heterozygous diploid, competitive growth, turbidostat growth in FPM medium, Relative growth score: -0.0086 PMID:22244311
- CCC1: null, heterozygous diploid, competitive growth, turbidostat growth in FPM medium, Relative growth score: -0.0039 PMID:22244311
- YJL064W: null, heterozygous diploid, competitive growth, turbidostat growth in FPM medium, Relative growth score: -0.0047 PMID:22244311
- FMP33: null, heterozygous diploid, competitive growth, turbidostat growth in FPM medium, Relative growth score: -0.004 PMID:22244311
- RPL37A: null, heterozygous diploid, competitive growth PMID:15716499; null, heterozygous diploid, competitive growth, turbidostat growth in FPM medium, Relative growth score: -0.0113 PMID:22244311
- DDL1: null, heterozygous diploid, competitive growth, conditions that mimic Phase II of a batch fermentation (equi PMID:24040173
- SGM1: null, heterozygous diploid, competitive growth, turbidostat growth in FPM medium, Relative growth score: -0.0025 PMID:22244311
- NUS1: null, heterozygous diploid, competitive growth PMID:15716499; null, heterozygous diploid, systematic mutation set PMID:29768403
- KEI1: null, heterozygous diploid, competitive growth PMID:15716499; null, heterozygous diploid, competitive growth, turbidostat growth in FPM medium, Relative growth score: -0.0382 PMID:22244311
- PEX39: null, heterozygous diploid, systematic mutation set PMID:29768403
- SRP72: null, heterozygous diploid, systematic mutation set PMID:29768403
- TIM12: null, heterozygous diploid, competitive growth, turbidostat growth in FPM medium, Relative growth score: -0.0349 PMID:22244311; null, heterozygous diploid, systematic mutation set PMID:29768403
- YEF1: null, heterozygous diploid, competitive growth, conditions that mimic Phase I of a batch fermentation (equiv PMID:24040173
- YAL056C-A: null, heterozygous diploid, competitive growth, turbidostat growth in FPM medium, Relative growth score: -0.0056 PMID:22244311
- RPR2: null, heterozygous diploid, systematic mutation set PMID:29768403
- SFT1 (Sft1p): null, heterozygous diploid, systematic mutation set PMID:29768403
- YML034C-A: null, heterozygous diploid, competitive growth, turbidostat growth in FPM medium, Relative growth score: -0.0074 PMID:22244311
- SMC2: null, heterozygous diploid, systematic mutation set PMID:29768403
- RIX1: null, heterozygous diploid, systematic mutation set PMID:29768403
- MF(ALPHA)1: null, heterozygous diploid, competitive growth, turbidostat growth in FPM medium, Relative growth score: -0.0043 PMID:22244311
- GET3: null, heterozygous diploid, competitive growth, turbidostat growth in FPM medium, Relative growth score: -0.0019 PMID:22244311
- RPP1B: null, heterozygous diploid, competitive growth PMID:15716499; null, heterozygous diploid, competitive growth, turbidostat growth in FPM medium, Relative growth score: -0.0061 PMID:22244311
- HPA2: null, heterozygous diploid, competitive growth, turbidostat growth in FPM medium, Relative growth score: -0.0058 PMID:22244311; null, heterozygous diploid, competitive growth, conditions that mimic Phase I of a batch fermentation (equiv PMID:24040173
- SNP1: null, heterozygous diploid, systematic mutation set PMID:29768403
- RRN3: null, heterozygous diploid, systematic mutation set PMID:29768403
- LSC2: null, heterozygous diploid, competitive growth, conditions that mimic Phase I of a batch fermentation (equiv PMID:24040173
- RPL27B: null, heterozygous diploid, competitive growth PMID:15716499; null, heterozygous diploid, competitive growth, turbidostat growth in FPM medium, Relative growth score: -0.0067 PMID:22244311
- SEC24: null, heterozygous diploid, systematic mutation set PMID:29768403
- SUL1 (sulfate permease): null, heterozygous diploid, competitive growth, turbidostat growth in FPM medium, Relative growth score: -0.004 PMID:22244311
- PRB1: null, heterozygous diploid, competitive growth, turbidostat growth in FPM medium, Relative growth score: -0.0025 PMID:22244311
- TOH1: null, heterozygous diploid, competitive growth, turbidostat growth in FPM medium, Relative growth score: -0.0047 PMID:22244311
- MSY1: null, heterozygous diploid, competitive growth, turbidostat growth in FPM medium, Relative growth score: -0.0048 PMID:22244311
- RIO1: null, heterozygous diploid, systematic mutation set PMID:29768403
- PRP40: null, heterozygous diploid, competitive growth, turbidostat growth in FPM medium, Relative growth score: -0.0027 PMID:22244311
- RNP1: null, heterozygous diploid, competitive growth, turbidostat growth in FPM medium, Relative growth score: -0.0039 PMID:22244311
- REB1: null, heterozygous diploid, competitive growth, turbidostat growth in FPM medium, Relative growth score: -0.0063 PMID:22244311
- YHR139C-A: null, heterozygous diploid, competitive growth, turbidostat growth in FPM medium, Relative growth score: -0.0044 PMID:22244311
- SWD3: null, heterozygous diploid, competitive growth, turbidostat growth in FPM medium, Relative growth score: -0.0046 PMID:22244311
- VAM7: null, heterozygous diploid, competitive growth, turbidostat growth in FPM medium, Relative growth score: -0.0028 PMID:22244311
- RMT2: null, heterozygous diploid, competitive growth, turbidostat growth in FPM medium, Relative growth score: -0.0063 PMID:22244311
- WTM1: null, heterozygous diploid, competitive growth, turbidostat growth in FPM medium, Relative growth score: -0.0054 PMID:22244311
- SCW4: null, heterozygous diploid, competitive growth, turbidostat growth in FPM medium, Relative growth score: -0.0032 PMID:22244311
- OCH1: null, heterozygous diploid, competitive growth, turbidostat growth in FPM medium, Relative growth score: -0.0042 PMID:22244311
- YHR130C: null, heterozygous diploid, competitive growth, turbidostat growth in FPM medium, Relative growth score: -0.003 PMID:22244311
- RPS25A: null, heterozygous diploid, competitive growth, turbidostat growth in FPM medium, Relative growth score: -0.011 PMID:22244311
- IBA57: null, heterozygous diploid, competitive growth, turbidostat growth in FPM medium, Relative growth score: -0.004 PMID:22244311
- UTP21: null, heterozygous diploid, competitive growth, turbidostat growth in FPM medium, Relative growth score: -0.0045 PMID:22244311
- SPC25: null, heterozygous diploid, competitive growth, turbidostat growth in FPM medium, Relative growth score: -0.0057 PMID:22244311; null, heterozygous diploid, systematic mutation set PMID:29768403
- PET9: null, heterozygous diploid, systematic mutation set PMID:29768403
- DAS2: null, heterozygous diploid, competitive growth, turbidostat growth in FPM medium, Relative growth score: -0.0042 PMID:22244311
- GAS4: null, heterozygous diploid, competitive growth, conditions that mimic Phase I of a batch fermentation (equiv PMID:24040173
- RRP45: null, heterozygous diploid, systematic mutation set PMID:29768403
- SSS1: null, heterozygous diploid, systematic mutation set PMID:29768403
- SCL1: null, heterozygous diploid, competitive growth, turbidostat growth in FPM medium, Relative growth score: -0.006 PMID:22244311; null, heterozygous diploid, systematic mutation set PMID:29768403
- PUP3: null, heterozygous diploid, systematic mutation set PMID:29768403
- SAF1: null, heterozygous diploid, competitive growth, turbidostat growth in FPM medium, Relative growth score: -0.0033 PMID:22244311
- SLP1: null, heterozygous diploid, competitive growth, turbidostat growth in FPM medium, Relative growth score: -0.006 PMID:22244311
- STM1: null, heterozygous diploid, competitive growth, turbidostat growth in FPM medium, Relative growth score: -0.0049 PMID:22244311
- DAL5: null, heterozygous diploid, competitive growth, turbidostat growth in FPM medium, Relative growth score: -0.0057 PMID:22244311
- PAH1 (phosphatidate phosphatase PAH1): null, heterozygous diploid, competitive growth, conditions that mimic Phase II of a batch fermentation (equi PMID:24040173
- RPS18B: null, heterozygous diploid, competitive growth, turbidostat growth in FPM medium, Relative growth score: -0.0082 PMID:22244311
- FCY1: null, heterozygous diploid, competitive growth, turbidostat growth in FPM medium, Relative growth score: -0.0049 PMID:22244311
- YLR458W: null, heterozygous diploid, competitive growth, turbidostat growth in FPM medium, Relative growth score: -0.0058 PMID:22244311
- CDS1: null, heterozygous diploid, systematic mutation set PMID:29768403
- FMT1: null, heterozygous diploid, competitive growth, turbidostat growth in FPM medium, Relative growth score: -0.0251 PMID:22244311
- CRN1: null, heterozygous diploid, competitive growth, turbidostat growth in FPM medium, Relative growth score: -0.0045 PMID:22244311
- DOP1: null, heterozygous diploid, systematic mutation set PMID:29768403
- HIS5: null, heterozygous diploid, competitive growth, turbidostat growth in FPM medium, Relative growth score: -0.0026 PMID:22244311
- BSC5: null, heterozygous diploid, competitive growth, turbidostat growth in FPM medium, Relative growth score: -0.0067 PMID:22244311
- MKC7: null, heterozygous diploid, competitive growth, turbidostat growth in FPM medium, Relative growth score: -0.0035 PMID:22244311
- YBR232C: null, heterozygous diploid, competitive growth, turbidostat growth in FPM medium, Relative growth score: -0.0039 PMID:22244311
- YPL261C: null, heterozygous diploid, competitive growth, turbidostat growth in FPM medium, Relative growth score: -0.0066 PMID:22244311; null, heterozygous diploid, competitive growth, conditions that mimic Phase I of a batch fermentation (equiv PMID:24040173
- OYE2: null, heterozygous diploid, competitive growth, turbidostat growth in FPM medium, Relative growth score: -0.004 PMID:22244311
- YGR050C: null, heterozygous diploid, competitive growth, turbidostat growth in FPM medium, Relative growth score: -0.0092 PMID:22244311
- CAP2: null, heterozygous diploid, competitive growth, turbidostat growth in FPM medium, Relative growth score: -0.0033 PMID:22244311
- RMD9: null, heterozygous diploid, competitive growth, turbidostat growth in FPM medium, Relative growth score: -0.0036 PMID:22244311
- VMA5: null, heterozygous diploid, competitive growth, turbidostat growth in FPM medium, Relative growth score: -0.0027 PMID:22244311
- YLR374C: null, heterozygous diploid, competitive growth, turbidostat growth in FPM medium, Relative growth score: -0.0172 PMID:22244311
- ADH3: null, heterozygous diploid, competitive growth, turbidostat growth in FPM medium, Relative growth score: -0.0023 PMID:22244311
- EAR1: null, heterozygous diploid, competitive growth, conditions that mimic Phase I of a batch fermentation (equiv PMID:24040173
- TPK2: null, heterozygous diploid, competitive growth, conditions that mimic Phase II of a batch fermentation (equi PMID:24040173
- YCR049C: null, heterozygous diploid, competitive growth, turbidostat growth in FPM medium, Relative growth score: -0.0173 PMID:22244311
- PRX1: null, heterozygous diploid, competitive growth, turbidostat growth in FPM medium, Relative growth score: -0.002 PMID:22244311
- ARO10: null, heterozygous diploid, competitive growth, turbidostat growth in FPM medium, Relative growth score: -0.0035 PMID:22244311
- ARC35: null, heterozygous diploid, competitive growth, turbidostat growth in FPM medium, Relative growth score: -0.0033 PMID:22244311
- RIC1 (Ric1p): null, heterozygous diploid, competitive growth, turbidostat growth in FPM medium, Relative growth score: -0.0035 PMID:22244311
- YDL211C: null, heterozygous diploid, competitive growth, turbidostat growth in FPM medium, Relative growth score: -0.0199 PMID:22244311
- PRP4: null, heterozygous diploid, systematic mutation set PMID:29768403
- COG1: null, heterozygous diploid, competitive growth, turbidostat growth in FPM medium, Relative growth score: -0.0041 PMID:22244311
- YNL235C: null, heterozygous diploid, competitive growth, turbidostat growth in FPM medium, Relative growth score: -0.0143 PMID:22244311
- RPB4: null, heterozygous diploid, competitive growth PMID:15716499; null, heterozygous diploid, competitive growth, turbidostat growth in FPM medium, Relative growth score: -0.048 PMID:22244311
- ECM27 (Ecm27p): null, heterozygous diploid, competitive growth, turbidostat growth in FPM medium, Relative growth score: -0.0063 PMID:22244311
- PMT5: null, heterozygous diploid, competitive growth, turbidostat growth in FPM medium, Relative growth score: -0.0025 PMID:22244311
- VIP1: null, heterozygous diploid, competitive growth, turbidostat growth in FPM medium, Relative growth score: -0.0036 PMID:22244311
- POR2: null, heterozygous diploid, competitive growth, turbidostat growth in FPM medium, Relative growth score: -0.0052 PMID:22244311
- CCT3 (chaperonin-containing T-complex subunit CCT3): null, heterozygous diploid, competitive growth PMID:15716499; null, heterozygous diploid, competitive growth, turbidostat growth in FPM medium, Relative growth score: -0.0196 PMID:22244311; null, heterozygous diploid, systematic mutation set PMID:29768403
- RPO21: null, heterozygous diploid, systematic mutation set PMID:29768403
- EMW1: null, heterozygous diploid, competitive growth, turbidostat growth in FPM medium, Relative growth score: -0.0033 PMID:22244311; null, heterozygous diploid, competitive growth, conditions that mimic Phase II of a batch fermentation (equi PMID:24040173; null, heterozygous diploid, systematic mutation set PMID:29768403
- YIP1: null, heterozygous diploid, competitive growth, turbidostat growth in FPM medium, Relative growth score: -0.0035 PMID:22244311
- PRE5 (proteasome core particle subunit alpha 6): null, heterozygous diploid, systematic mutation set PMID:29768403
- ELP6: null, heterozygous diploid, competitive growth, turbidostat growth in FPM medium, Relative growth score: -0.0027 PMID:22244311
- MRPL8: null, heterozygous diploid, competitive growth, turbidostat growth in FPM medium, Relative growth score: -0.0039 PMID:22244311
- ARB1: null, heterozygous diploid, systematic mutation set PMID:29768403
- HXK1: null, heterozygous diploid, competitive growth, turbidostat growth in FPM medium, Relative growth score: -0.0028 PMID:22244311
- FBA1: null, heterozygous diploid, competitive growth, turbidostat growth in FPM medium, Relative growth score: -0.006 PMID:22244311
- RPP2B: null, heterozygous diploid, competitive growth PMID:15716499; null, heterozygous diploid, competitive growth, turbidostat growth in FPM medium, Relative growth score: -0.007 PMID:22244311
- BET2: null, heterozygous diploid, competitive growth, turbidostat growth in FPM medium, Relative growth score: -0.0045 PMID:22244311
- PUT4: null, heterozygous diploid, competitive growth, turbidostat growth in FPM medium, Relative growth score: -0.0036 PMID:22244311; null, heterozygous diploid, competitive growth, conditions that mimic Phase II of a batch fermentation (equi PMID:24040173
- SAP30: null, heterozygous diploid, competitive growth, turbidostat growth in FPM medium, Relative growth score: -0.0039 PMID:22244311
- RHO2 (Rho family GTPase RHO2): null, heterozygous diploid, competitive growth, turbidostat growth in FPM medium, Relative growth score: -0.0055 PMID:22244311
- LCB5: null, heterozygous diploid, competitive growth, turbidostat growth in FPM medium, Relative growth score: -0.0079 PMID:22244311
- NOC2: null, heterozygous diploid, competitive growth PMID:15716499
- KAP95: null, heterozygous diploid, systematic mutation set PMID:29768403
- OST1 (dolichyl-diphosphooligosaccharide--protein glycotransferase subunit OST1): null, heterozygous diploid, competitive growth, turbidostat growth in FPM medium, Relative growth score: -0.0049 PMID:22244311
- YOR121C: null, heterozygous diploid, competitive growth, turbidostat growth in FPM medium, Relative growth score: -0.0032 PMID:22244311
- MSE1: null, heterozygous diploid, competitive growth, turbidostat growth in FPM medium, Relative growth score: -0.004 PMID:22244311
- RPS6A: null, heterozygous diploid, competitive growth PMID:15716499; null, heterozygous diploid, competitive growth, turbidostat growth in FPM medium, Relative growth score: -0.0144 PMID:22244311
- URN1: null, heterozygous diploid, competitive growth, turbidostat growth in FPM medium, Relative growth score: -0.003 PMID:22244311; null, heterozygous diploid, competitive growth, conditions that mimic Phase I of a batch fermentation (equiv PMID:24040173
- PRE7 (proteasome core particle subunit beta 6): null, heterozygous diploid, competitive growth, turbidostat growth in FPM medium, Relative growth score: -0.0048 PMID:22244311
- SEC4: null, heterozygous diploid, systematic mutation set PMID:29768403
- MLO1: null, heterozygous diploid, competitive growth, turbidostat growth in FPM medium, Relative growth score: -0.0033 PMID:22244311
- NOC3: null, heterozygous diploid, systematic mutation set PMID:29768403
- YIG1: null, heterozygous diploid, competitive growth, turbidostat growth in FPM medium, Relative growth score: -0.0029 PMID:22244311
- FUN12 (translation initiation factor eIF5B): null, heterozygous diploid, competitive growth, turbidostat growth in FPM medium, Relative growth score: -0.0079 PMID:22244311
- RPC40: null, heterozygous diploid, systematic mutation set PMID:29768403
- ECM32: null, heterozygous diploid, competitive growth, turbidostat growth in FPM medium, Relative growth score: -0.0048 PMID:22244311
- TAF6: null, heterozygous diploid, systematic mutation set PMID:29768403
- IOC2: null, heterozygous diploid, competitive growth, conditions that mimic Phase II of a batch fermentation (equi PMID:24040173
- RGI1: null, heterozygous diploid, competitive growth, turbidostat growth in FPM medium, Relative growth score: -0.0093 PMID:22244311
- LPX2: null, heterozygous diploid, competitive growth, conditions that mimic Phase I of a batch fermentation (equiv PMID:24040173
- FMP49: null, heterozygous diploid, competitive growth, turbidostat growth in FPM medium, Relative growth score: -0.0034 PMID:22244311
- DFG16: null, heterozygous diploid, competitive growth, turbidostat growth in FPM medium, Relative growth score: -0.0042 PMID:22244311
- GUF1: null, heterozygous diploid, competitive growth, turbidostat growth in FPM medium, Relative growth score: -0.0046 PMID:22244311
- PPZ1: null, heterozygous diploid, competitive growth, turbidostat growth in FPM medium, Relative growth score: -0.0061 PMID:22244311
- YPL199C: null, heterozygous diploid, competitive growth, turbidostat growth in FPM medium, Relative growth score: -0.0027 PMID:22244311
- YDR344C: null, heterozygous diploid, competitive growth, turbidostat growth in FPM medium, Relative growth score: -0.0037 PMID:22244311
- CDC7: null, heterozygous diploid, systematic mutation set PMID:29768403
- RPL36B: null, heterozygous diploid, competitive growth, conditions that mimic Phase I of a batch fermentation (equiv PMID:24040173
- RXT2: null, heterozygous diploid, competitive growth, turbidostat growth in FPM medium, Relative growth score: -0.0211 PMID:22244311
- MSH5: null, heterozygous diploid, competitive growth, turbidostat growth in FPM medium, Relative growth score: -0.0029 PMID:22244311
- ISD11: null, heterozygous diploid, competitive growth, turbidostat growth in FPM medium, Relative growth score: -0.0029 PMID:22244311
- RPL28: null, heterozygous diploid, competitive growth, turbidostat growth in FPM medium, Relative growth score: -0.0089 PMID:22244311; null, heterozygous diploid, systematic mutation set PMID:29768403
- PLB3: null, heterozygous diploid, competitive growth, conditions that mimic Phase II of a batch fermentation (equi PMID:24040173
- DOM34: null, heterozygous diploid, competitive growth, turbidostat growth in FPM medium, Relative growth score: -0.0043 PMID:22244311
- MPS2: null, heterozygous diploid, competitive growth, turbidostat growth in FPM medium, Relative growth score: -0.0025 PMID:22244311
- YBL012C: null, heterozygous diploid, competitive growth, turbidostat growth in FPM medium, Relative growth score: -0.0046 PMID:22244311
- GMH1: null, heterozygous diploid, competitive growth, turbidostat growth in FPM medium, Relative growth score: -0.007 PMID:22244311
- RIM101: null, heterozygous diploid, competitive growth, turbidostat growth in FPM medium, Relative growth score: -0.0041 PMID:22244311
- OSI1: null, heterozygous diploid, competitive growth, turbidostat growth in FPM medium, Relative growth score: -0.0039 PMID:22244311
- MRT4: null, heterozygous diploid, competitive growth PMID:15716499; null, heterozygous diploid, competitive growth, turbidostat growth in FPM medium, Relative growth score: -0.0061 PMID:22244311
- FRK1: null, heterozygous diploid, competitive growth, turbidostat growth in FPM medium, Relative growth score: -0.0034 PMID:22244311
- LOS1: null, heterozygous diploid, competitive growth, turbidostat growth in FPM medium, Relative growth score: -0.004 PMID:22244311
- YNL042W-B: null, heterozygous diploid, competitive growth, conditions that mimic Phase I of a batch fermentation (equiv PMID:24040173
- YPI1: null, heterozygous diploid, competitive growth, turbidostat growth in FPM medium, Relative growth score: -0.0049 PMID:22244311
- NCB2: null, heterozygous diploid, systematic mutation set PMID:29768403
- CCT7: null, heterozygous diploid, competitive growth PMID:15716499; null, heterozygous diploid, competitive growth, turbidostat growth in FPM medium, Relative growth score: -0.0306 PMID:22244311; null, heterozygous diploid, systematic mutation set PMID:29768403
- SGD1: null, heterozygous diploid, competitive growth, turbidostat growth in FPM medium, Relative growth score: -0.0094 PMID:22244311
- MMS21: null, heterozygous diploid, systematic mutation set PMID:29768403
- ZIM17: null, heterozygous diploid, competitive growth, turbidostat growth in FPM medium, Relative growth score: -0.0048 PMID:22244311; null, heterozygous diploid, systematic mutation set PMID:29768403
- RPN8: null, heterozygous diploid, competitive growth, turbidostat growth in FPM medium, Relative growth score: -0.0051 PMID:22244311; null, heterozygous diploid, systematic mutation set PMID:29768403
- ARO7: null, heterozygous diploid, competitive growth, turbidostat growth in FPM medium, Relative growth score: -0.0031 PMID:22244311
- OPI10: null, heterozygous diploid, competitive growth, turbidostat growth in FPM medium, Relative growth score: -0.0048 PMID:22244311
- NSE3 (Smc5-Smc6 complex subunit NSE3): null, heterozygous diploid, systematic mutation set PMID:29768403
- DCP2: null, heterozygous diploid, competitive growth PMID:15716499; null, heterozygous diploid, competitive growth, turbidostat growth in FPM medium, Relative growth score: -0.0039 PMID:22244311; null, heterozygous diploid, systematic mutation set PMID:29768403
- YJL150W: null, heterozygous diploid, competitive growth, turbidostat growth in FPM medium, Relative growth score: -0.0058 PMID:22244311
- RPS8A: null, heterozygous diploid, competitive growth, turbidostat growth in FPM medium, Relative growth score: -0.0129 PMID:22244311
- BRF1: null, heterozygous diploid, competitive growth, turbidostat growth in FPM medium, Relative growth score: -0.004 PMID:22244311; null, heterozygous diploid, systematic mutation set PMID:29768403
- ARC19: null, heterozygous diploid, competitive growth, turbidostat growth in FPM medium, Relative growth score: -0.0041 PMID:22244311
- SPP1: null, heterozygous diploid, competitive growth, turbidostat growth in FPM medium, Relative growth score: -0.0074 PMID:22244311
- SHM2: null, heterozygous diploid, competitive growth, turbidostat growth in FPM medium, Relative growth score: -0.0049 PMID:22244311
- GCD10: null, heterozygous diploid, systematic mutation set PMID:29768403
- BBC1: null, heterozygous diploid, competitive growth, turbidostat growth in FPM medium, Relative growth score: -0.0025 PMID:22244311
- ITR1: null, heterozygous diploid, competitive growth, turbidostat growth in FPM medium, Relative growth score: -0.0312 PMID:22244311
- URA6: null, heterozygous diploid, systematic mutation set PMID:29768403
- SUA5: null, heterozygous diploid, competitive growth, turbidostat growth in FPM medium, Relative growth score: -0.0036 PMID:22244311; null, heterozygous diploid, systematic mutation set PMID:29768403
- SRF1 (phospholipase D regulator): null, heterozygous diploid, competitive growth, turbidostat growth in FPM medium, Relative growth score: -0.0029 PMID:22244311
- YER119C-A: null, heterozygous diploid, competitive growth, turbidostat growth in FPM medium, Relative growth score: -0.0161 PMID:22244311
- RER1: null, heterozygous diploid, competitive growth, conditions that mimic Phase II of a batch fermentation (equi PMID:24040173
- PBN1: null, heterozygous diploid, systematic mutation set PMID:29768403
- PRP38: null, heterozygous diploid, systematic mutation set PMID:29768403
- ARH1: null, heterozygous diploid, systematic mutation set PMID:29768403
- YMR306C-A: null, heterozygous diploid, competitive growth, turbidostat growth in FPM medium, Relative growth score: -0.0036 PMID:22244311
- CAC2: null, heterozygous diploid, competitive growth, conditions that mimic Phase I of a batch fermentation (equiv PMID:24040173
- PSF3: null, heterozygous diploid, competitive growth, turbidostat growth in FPM medium, Relative growth score: -0.0059 PMID:22244311; null, heterozygous diploid, systematic mutation set PMID:29768403
- CIA1: null, heterozygous diploid, systematic mutation set PMID:29768403
- ARC15: null, heterozygous diploid, systematic mutation set PMID:29768403
- RGT2: null, heterozygous diploid, competitive growth, conditions that mimic Phase I of a batch fermentation (equiv PMID:24040173
- ATX2: null, heterozygous diploid, competitive growth, turbidostat growth in FPM medium, Relative growth score: -0.0017 PMID:22244311
- LDB18: null, heterozygous diploid, competitive growth, turbidostat growth in FPM medium, Relative growth score: -0.0045 PMID:22244311
- VMA8: null, heterozygous diploid, competitive growth, turbidostat growth in FPM medium, Relative growth score: -0.0054 PMID:22244311
- EFM2: null, heterozygous diploid, competitive growth, turbidostat growth in FPM medium, Relative growth score: -0.0072 PMID:22244311
- AIM39: null, heterozygous diploid, competitive growth, turbidostat growth in FPM medium, Relative growth score: -0.0053 PMID:22244311
- YJR154W: null, heterozygous diploid, competitive growth, turbidostat growth in FPM medium, Relative growth score: -0.0064 PMID:22244311
- SLI15: null, heterozygous diploid, competitive growth PMID:15716499; null, heterozygous diploid, competitive growth, turbidostat growth in FPM medium, Relative growth score: -0.026 PMID:22244311
- BSC4: null, heterozygous diploid, competitive growth, turbidostat growth in FPM medium, Relative growth score: -0.0045 PMID:22244311
- HOL1: null, heterozygous diploid, competitive growth, turbidostat growth in FPM medium, Relative growth score: -0.003 PMID:22244311
- FRE6 (putative ferric-chelate reductase): null, heterozygous diploid, competitive growth, turbidostat growth in FPM medium, Relative growth score: -0.003 PMID:22244311
- RPL20B: null, heterozygous diploid, competitive growth PMID:15716499; null, heterozygous diploid, competitive growth, turbidostat growth in FPM medium, Relative growth score: -0.0127 PMID:22244311
- SPT16: null, heterozygous diploid, competitive growth, turbidostat growth in FPM medium, Relative growth score: -0.0041 PMID:22244311
- GEA1 (Arf family guanine nucleotide exchange factor GEA1): null, heterozygous diploid, competitive growth, conditions that mimic Phase I of a batch fermentation (equiv PMID:24040173
- TRE2: null, heterozygous diploid, systematic mutation set PMID:29768403
- ALG2: null, heterozygous diploid, systematic mutation set PMID:29768403
- NUP159: null, heterozygous diploid, systematic mutation set PMID:29768403
- YJL213W (uncharacterized protein): null, heterozygous diploid, competitive growth, turbidostat growth in FPM medium, Relative growth score: -0.003 PMID:22244311
- ATG9: null, heterozygous diploid, competitive growth, turbidostat growth in FPM medium, Relative growth score: -0.0027 PMID:22244311
- PGD1: null, heterozygous diploid, competitive growth, turbidostat growth in FPM medium, Relative growth score: -0.0152 PMID:22244311
- TIM17: null, heterozygous diploid, competitive growth, turbidostat growth in FPM medium, Relative growth score: -0.0023 PMID:22244311; null, heterozygous diploid, systematic mutation set PMID:29768403
- FKH2: null, heterozygous diploid, competitive growth, turbidostat growth in FPM medium, Relative growth score: -0.004 PMID:22244311
- MTR3: null, heterozygous diploid, competitive growth PMID:15716499
- FAR1: null, heterozygous diploid, competitive growth, turbidostat growth in FPM medium, Relative growth score: -0.0046 PMID:22244311
- RPN9 (proteasome regulatory particle lid subunit RPN9): null, heterozygous diploid, competitive growth, turbidostat growth in FPM medium, Relative growth score: -0.0044 PMID:22244311
